intermediate stratum of PO1
Mus musculus (genes given as human orthologs), Harmonizome dataset Allen Brain Atlas Adult Mouse Brain Tissue Gene Expression Profiles

Set type: tissue
Association: gene-tissue associations by differential expression of gene across tissues
Measurement: gene expression by in situ hybridization

High expression (243):
SYDE2, PBX1, TFAP2E, METTL1, NLRC5, BICDL2, SPATA9, LMO1, CLEC4G, TMEM86A, NDFIP1, NT5C1B, OR51A7, ZBTB14, B3GNT8, HAPLN1, FGD6, TP73, PCDH8, GPR62, BOLL, PHOSPHO2, FRMPD2, PIERCE2, CABYR,
RPF2, ZNF444, TRIM55, PDIA2, NGFR, VPS28, ADAMTS18, KTI12, PUS7, UBA1, TXNDC2, ECEL1, ENO4, LHX6, SEMA3C, PIGY, NR2C1, ANKRD65, TEX22, LECT2, RAB27B, GNAI3, GPATCH2, RPS15, MEST,
PDZRN4, AR, NR2F2, OCM, TLX2, AMACR, ZNF518A, FABP1, PEX7, TMEM190, SMARCA4, TMEM183A, ACVRL1, BCAP29, FBXL4, CD247, RESP18, IFIT1B, PGR, STRIP1, TTLL4, NASP, RNF213, FAM53A, TLR8,
SCARA5, PNOC, IDH1, MYL6B, NTS, UGT3A1, MYG1, TRH, INS, COL4A4, KPRP, GPC3, GRIK1, RPL3L, RALB, CIRBP, THSD7B, EPPIN, PAFAH1B2, P3H3, BLCAP, RPS21, POLA1, XPO1, RTL3,
DOCK6, TOX4, TBC1D16, DCLRE1B, ALDH1B1, OPRK1, GPR22, ZBTB2, ZNF483, AP4M1, PEBP4, COL9A2, EPM2AIP1, ARL6, EXOSC7, SCP2, CENPH, TMEM217, MTTP, ADGRF4, CCDC182, TCERG1L, IL36A, SPINK1, NRG4,
RNF25, CMTR1, IFI44L, NFKBIZ, COLEC11, GAL, VCL, ZSCAN20, FAM221B, WDR74, TXNDC5, NPL, ATXN10, NME3, DPAGT1, VCPKMT, GCC1, DDX52, L3MBTL1, SLC26A3, CCNB3, TUBG2, SIGIRR, EXOC7, CYP17A1,
N4BP1, PCDH17, CD99L2, RXFP3, GTF3C6, SLC5A8, TPO, C17orf58, TXNDC11, MAGED1, ATP11B, LOC81691, NENF, CWC15, CBX5, GALNTL6, CEBPE, UBE2L6, PACRGL, NGB, PEG10, HYPK, CPT1B, SLC25A34, GTSF1L,
CORO1C, TMEM179, SVBP, PLA2G3, TAC3, FAIM2, RHBDD2, AVP, PAH, ACTRT2, DHFR, LMOD3, WDCP, GALR1, PCDH11X, ARX, FSTL5, XPC, SEC61A2, CMTM7, OXT, RGS10, MYPN, RBM12, PDE11A,
HMGB4, CNOT10, DOCK2, CAPN13, METTL21A, VAT1, TMEM161B, FGF14, TRPM5, NDN, MGAT1, DNAAF11, PEX3, PRSS37, MPO, ANKRD1, SYCN, ERN1, CLDN14, APBA3, ZNF383, CYP4A22, AHCY, SLC15A2, PAPOLB,
HOXA10, LTF, GUCA2A, EAF2, RNASE13, AAMP, LOC728392, ESR1, C22orf23, ARVCF, INSYN2A, UQCRC1, MPG, ITGAL, GABRG1, CNPY3, MBL2, LDOC1

Low expression (357):
OSTN, TIGD5, MCM2, PLXDC1, RWDD4, SCRT2, KRT73, RIMS4, CACNA1S, TAS2R31, TMED6, ADORA1, GPRC6A, TAF2, OR51T1, KCNJ3, LGALS3, LIPF, GTPBP1, OTOP1, TMEM216, GRAMD2A, ADGRA2, C4orf50, TG,
LAMC2, TBC1D12, HPGD, NUP133, DIO2, NADK2, SMC2, ADAM18, SCGB3A1, DIPK1C, CDK5RAP2, PLCXD3, CBLN3, ERCC6L, SCUBE3, DESI2, ELP4, FARP1, FBXW8, STARD10, STK3, MYLK3, CEP72, CXorf65, AGXT2,
CEP57, PSD4, MTHFD2L, HILPDA, OTOP2, TOMM22, ZBBX, NAALADL2, HAS3, AKR1C3, BRSK2, CD164L2, NOX1, FXYD3, ELL2, MED24, HAS2, CIP2A, OR8D4, CBX6, ZNF8, STON2, TLR7, IRAG2, MUCL3,
ACTL6A, STOML3, PLPPR1, GTF2A1, GLT8D2, TRIM71, RWDD1, CCDC169-SOHLH2, ATP2C1, KANSL1L, ASB5, KYAT3, LRP4, RPS6KA3, DNAL1, METTL13, ZFP62, TCF12, DUSP13B, RAB34, NOL10, UPK1A, DNAI2, HDAC9, XKR8,
RBL2, ZNF559-ZNF177, ERI1, OR5J2, RALGAPA1, ABCB8, LOC101928761, BIN3, KIF1C, KATNB1, SV2B, RAP1B, INHBB, RABGAP1, BLZF1, STAG1, KIF20A, NUAK2, VPS13A, SKP2, WWP1, BBS1, PCDHGB1, CHLSN, TEX30,
AP1G2, PCDH9, PTK7, PATJ, LSMEM1, LMOD2, IFT122, GPCPD1, WDTC1, ERF, LMF1, ATP6V0A1, ACADM, MATN3, KIF26A, NPHP4, AKR1C4, USF3, PLAA, GLUD1, ZBTB42, SIAH2, MAN2A1, ZBTB16, MON1A,
TMTC3, QTMAN, UCP3, HMGCL, KDM7A, HUS1B, VAX2, WRAP53, EIF1AY, NPM3, TMEM232, GDF10, NDUFA1, QRICH2, CDC37, PIGG, WDR64, TNKS2, EML4, ELOVL2, SPATA4, NOTCH1, SYVN1, NLRP4, ACP3,
ST3GAL6, RGS13, ZNF180, CYP2R1, ARL11, FRRS1L, RPGRIP1, CIBAR1, TEX26, CLYBL, BHLHE23, PPFIA1, CCDC80, PRX, LRRFIP1, NFYA, STRBP, KDM4C, TNFAIP8, SPOPL, ZFC3H1, SCRN3, INPP4A, ARHGEF28, BTBD8,
CCDC66, CD177, FOXK2, PUS7L, ZMAT3, FBXW5, SGMS2, RIPOR3, GPAM, ZFP2, ZNF665, RBFA, OR3A3, ZNF282, TSLIG1, ENDOV, ARL8B, ARAP2, RNF41, TECRL, MAPK13, RGS6, SNAP23, HDAC1, RASAL2,
GZMK, PIGM, PSMC3, CBX8, GTF2E1, DARS1, SPRED2, OR10C1, UEVLD, COXFA4L2, SERPINA7, CLGN, RPP14, ABCG8, RTEL1, CDON, VGLL1, HOXC5, LYG2, MARK1, TPX2, IGF1R, ZNF567, PPP3CC, CCDC177,
COX20, SUN3, OCA2, DUOX1, LARGE2, TPCN1, MAPKAPK3, RAB3IP, GFOD1, GNA12, ANKS1A, AMZ1, SMPDL3B, TMEM139, ARHGAP32, POLE4, PTPN3, TRIM65, DHRS4, P3H2, SLC75A1, TTLL7, SYNCRIP, ADCY1, TXLNA,
MXD1, PPFIBP2, MLLT6, ZDHHC16, LAMTOR3, PREB, CCDC186, SLC22A16, RMND5A, FAAH, DAB2, LARP6, MEX3A, HSH2D, PLS1, PRCP, RNASEH1, ATG9A, HELB, GPR158, B3GALNT2, MSANTD1, LYPD5, CEP126, MIPOL1,
RNF112, CHCT1, SPMIP3, EPC2, KLHL27, GRAMD1B, NIM1K, METTL21C, DMXL1, WDR54, ARFIP1, PHF24, MYB, PPP1R3D, SUN1, FMO3, POLR1C, BAG5, NCBP2, TMEM150B, C11orf87, CRY1, PAIP1, RBMX, PPIL4,
DCAF4, UBTD2, C12orf42, GRB14, KSR1, OGFRL1, CAPN1, SUDS3, RBM39, ENO1, KPNA4, OTUD4, TSPAN12, TMEM225, RHOH, SEPTIN5, RB1CC1, SPATA22, HECW1, PGBDF, HDDC2, TMEM170A, ZNF354B, NID1, DHX37,
TMEM263, NCAPD3, UBE2G1, TLL1, DKC1, OXLD1, PDHX
